# MicroRNA MIR15/16 family

Organism: Homo sapiens
Source: HGNC gene groups

References: PMID:22814423, PMID:25146723.

Members (9):
MIR15A, MIR15B, MIR16-1, MIR16-2, MIR195, MIR424, MIR497, MIR503, MIR646

Identifier: HGNC group 1737
Parent terms: subgroup of MicroRNAs (MIR)
